Disease: piebaldism
Species: Homo sapiens
Database: Alliance of Genome Resources disease annotations
Description: An integumentary system disease characterized by congenital absence of melanocytes in areas of the skin and hair that has material basis in heterozygous mutation in the KIT gene on chromosome 4q12.
Identifier: DOID:3263
Synonyms: cutaneous albinism; partial albinism; PBT; piebald trait
Parent terms: is a autosomal dominant disease; is a Albinism
Child terms with annotated genes: Griscelli syndrome (5)
Evidence codes: IAGP association of genotype and phenotype; IEA electronic annotation

Associated genes (2):
- KIT (KIT proto-oncogene, receptor tyrosine kinase): implicated, IAGP PMID:1717985; IAGP PMID:1370874; IAGP | implicated via orthology, IEA based on Kit (Mmu)
- SNAI2 (snail family transcriptional repressor 2): implicated, IAGP PMID:12444107

Further genes annotated to more specific terms (5):
- MLPH (melanophilin)
- MYO5A (myosin VA)
- MYO5B (myosin VB)
- MYO5C (myosin VC)
- RAB27A (RAB27A, member RAS oncogene family)
